GO term: tRNA binding
Species: Schizosaccharomyces pombe
Database: Gene Ontology annotations
Description: Binding to a transfer RNA.
Identifier: GO:0000049
Parent terms: is a RNA binding
Child terms with annotated genes: methionyl-initiator methionine tRNA binding (2)
Aspect: molecular function
Evidence codes: EXP inferred from experiment; IBA biological aspect of ancestor; IC inferred by curator; IDA direct assay; IEA electronic annotation; IMP mutant phenotype; IPI physical interaction; ISO sequence orthology; ISS sequence or structural similarity; NAS non-traceable author statement

Genes annotated directly (16):
- asc1 (methionyl and glutamyl-tRNA synthetase cofactor): enables, IEA; ISO
- trm8 (tRNA (guanine-N7-)-methyltransferase catalytic subunit Trm8): enables, IC; IEA
- mrp4 (mitochondrial 37S ribosomal protein uS2m): enables, ISS
- sla1 (La-motif domain-containing protein): enables, IMP PMID:10983981; IDA (part of tRNA 3'-end processing) PMID:15632064; IDA PMID:28977649
- trm734 (protein Trm734): enables, ISS
- cca1 (tRNA nucleotidyltransferase): enables, IDA PMID:30528393
- elp5 (elongator complex subunit Elp5): contributes to, IBA
- tuf1 (translation elongation factor EF-Tu Tuf1): enables, ISO
- slm5 (asparagine--tRNA (Asn) ligase Slm5): enables, IC
- cca2 (ATP/CTP tRNA nucleotidyltransferase): enables, IDA PMID:30528393
- pop100 (Rnase P/MRP subunit): enables, IDA PMID:8223594
- pmt1 (DNA methyltransferase): enables, IC PMID:23074192
- trm6 (translation initiation factor eIF-3 gamma subunit Gcd10): enables, ISO
- ctu1 (cytosolic thiouridylase subunit Ctu1): enables, IPI with SPOM_SPATRNALYS.02 PMID:18391219; IPI with SPOM_SPATRNALYS.03 PMID:18391219; IEA; ISS; 1 more
- tif213 (translation initiation factor eIF2 gamma subunit tif213): contributes to, IBA | enables, IEA
- los1 (karyopherin exportin-T Los1): enables, EXP PMID:19680239; IEA; IBA

Genes annotated directly: enables, IBA (9):
msk1, srs1, rqc2, sua5, krs1, elp1, trm9, dia4, trm10

Genes annotated directly: enables, IEA (6):
msf1, ctu2, ism1, irs1, mse1, frs2

Complexes and other annotated entities (3):
- 37S mitochondrial small ribosomal subunit: enables, NAS PMID:18245278
- Cytosolic tRNA wobble base thiouridylase complex: enables, NAS PMID:18391219
- Elongator holoenzyme complex: enables, NAS PMID:22768388

Further genes annotated to more specific terms (1):
tif211
